# Cyclophilin-like domain

Organism: Homo sapiens
Source: Harmonizome dataset InterPro Predicted Protein Domain Annotations
Set type: protein domain
Association: protein-protein domain associations by sequence similarity to domain signatures
Measurement: association by computational motif search

Genes (20):
CWC27, NKTR, PPIA, PPIAL4A, PPIAL4D, PPIAL4G, PPIB, PPIC, PPID, PPIE, PPIF, PPIG, PPIH, PPIL1, PPIL2, PPIL3, PPIL4, PPIL6, PPWD1, RANBP2

Link: https://www.ebi.ac.uk/interpro/entry/IPR029000
